# ZKSCAN2 (zinc finger with KRAB and SCAN domains 2)

Organism: Homo sapiens
Source: ChEA3 tissue library, osteoblast
Content: genes co-expressed with the factor in samples of this tissue

Co-expressed genes (300):
DICER1, ARMCX5, PARG, SMARCAD1, CUL5, TNKS2, BAG5, ZNF507, CAMSAP1, UBE3A, MACO1, LEMD3, MTMR9, ZBTB6, ZNF551, DDI2, PTAR1, ARID2, TET2, MIER3, RP11-113D6.10, CDC42SE2, NUFIP2, EPC2, ZNF644,
GSK3B, ZBTB5, ZNF260, ICE1, BCLAF1, PBRM1, HIPK1, GAPVD1, BTBD7, RIF1, ZNF518B, LMTK2, MAPK1, MAPK6, RNF216, ASB7, TNPO3, USP38, MFAP3, ZNF304, ZNF322, TMTC3, UBE3C, MED13, ANKRD50,
KLHL9, RBAK, PDZD8, PDS5A, THUMPD1, KIF1B, PGGT1B, PDIK1L, AZIN1, EXOC8, ANO6, PHF20L1, CAMSAP2, ZNF398, USP47, MTDH, ZNF879, ABHD17B, XPO4, ZBTB33, BCAT1, ZBTB34, SETD2, ZBTB10, TET1,
TAOK1, FAM168B, FBXW11, ZNF112, ZNF41, WDR47, KLHDC10, PLEKHA8, PRR14L, WNK3, SNRK, GAREM1, RO60, PUM2, ZNF134, SHOC2, SPECC1L, ALG10B, TASOR2, SIKE1, RSPRY1, OPA1, DPP8, NRIP1, ATAD2B,
ZNF81, UBR1, ARMC8, FBXO30, SOS2, RBM12B, ARHGAP35, ZNF24, RC3H2, ELMOD2, AMMECR1, MAGI3, ZNF354C, MAN1A2, ZNF14, ZNF518A, SCAF11, ARHGAP42, INO80, ZXDB, ZNF92, RBFOX2, COP1, MORC3, PRKAR2A,
PTBP3, TRAF6, ZNF136, LCOR, SMAD4, MBLAC2, IREB2, ZFP30, SMCHD1, KLHL28, PRDM10, KAT6A, ZNF770, POLR1F, GNA13, ZNF624, KDM5B, TMX2P1, ZNF148, CASD1, LTN1, DPY19L3, ZMYM4, AFF4, LCA5,
CHD1, DNAJC3, RNF217, TMED8, ZBTB14, BNIP2, NAA25, NSD1, PCGF3, EXOC5, LARP1B, MIB1, ZNF614, AHCTF1, SRPK2, TOMM70, DDX6, TP53BP2, KLHL42, CSNK1G3, STAG1, ZNF184, IQGAP1, FRS2, ZBTB41,
ANKRD13C, FECH, CCDC126, ZNF615, RDX, CDC42BPA, CHD4, SGPL1, ZFAND4, LATS1, TRAPPC11, ZNF678, SRGAP2C, UBR3, NIPBL, RP11-701H24.9, ZMYND11, USP22, RANBP2, RAB6A, GTF2A1, PANX1, MICU3, LINS1, ATXN1L,
EIF4G2, GZF1, DENND6A, DIP2B, RANBP6, ZNF587B, RAB10, TAS2R14, GNB4, NSUN3, ATP11C, POLR3B, ZFP69, ZNF623, ZFP1, EPRS1, ZNF627, MSANTD4, STAM2, PABIR1, ZNF776, AL022067.1, USP9X, NUP133, ZNF845,
PIKFYVE, ACSL3, SPRED1, EFCAB10, TET3, SMC6, ATAD1, TAF2, MARCHF7, SLC12A2, RAPGEF2, CAND1, COL5A2, RNF19A, USP24, ADGRA3, GNAQ, SNX4, ZNRF3, PUM1, PPP6R3, ZBTB24, ZNF146, FBXO28, CDYL,
LRRC58, MRPS31P5, PANK3, ZZZ3, WDR82, OTULIN, FER, CASK, C9orf72, YWHAG, RP11-526D8.11, HMG20A, AGTPBP1, ASTE1, NUDT11, ARL5B, GLIS3, KMT5B, SLC39A9, ADSS2, TRAPPC8, USP42, HECTD1, MMGT1, RAP2A,
WASHC4, IDE, PRDM4, ATXN1, MYNN, DENND5A, ZNF12, ZBTB39, SBNO1, ZXDA, ABCB10, JAK2, SLC35B4, SMURF1, KBTBD7, CANX, DCUN1D4, ZNF34, DNAJB14, ZNF613, UFL1, ATG2B, SMAD5, PAFAH1B2, RAPGEF6
